negative regulation of release of sequestered calcium ion into cytosol (GO:0051280)
Homo sapiens, miEAA, GO Annotations indirect mature

microRNAs (77):
hsa-miR-137-3p, hsa-miR-103a-3p, hsa-miR-6830-5p, hsa-miR-3916, hsa-miR-369-3p, hsa-miR-4261, hsa-miR-3606-3p, hsa-miR-433-3p, hsa-miR-15a-5p, hsa-miR-3672, hsa-miR-1277-5p, hsa-miR-374b-5p, hsa-miR-505-5p, hsa-miR-218-5p, hsa-miR-5582-3p, hsa-miR-25-3p, hsa-miR-873-3p, hsa-miR-889-3p, hsa-miR-6780b-5p, hsa-miR-92a-3p, hsa-miR-548e-3p, hsa-miR-4725-3p, hsa-miR-548ar-3p, hsa-miR-561-5p, hsa-miR-5692c,
hsa-miR-34a-5p, hsa-miR-541-5p, hsa-miR-92b-3p, hsa-miR-5692b, hsa-miR-4496, hsa-miR-6835-3p, hsa-miR-106a-3p, hsa-miR-513a-3p, hsa-miR-548a-3p, hsa-miR-181b-5p, hsa-miR-181d-5p, hsa-miR-548az-3p, hsa-miR-497-5p, hsa-miR-32-5p, hsa-miR-3125, hsa-miR-195-5p, hsa-miR-375-3p, hsa-miR-4262, hsa-miR-374a-5p, hsa-miR-363-3p, hsa-miR-15b-5p, hsa-miR-5011-5p, hsa-miR-548c-3p, hsa-miR-6838-5p, hsa-miR-33a-3p,
hsa-miR-4784, hsa-miR-513c-3p, hsa-miR-410-3p, hsa-miR-548f-3p, hsa-miR-151b, hsa-miR-151a-5p, hsa-miR-367-3p, hsa-miR-424-5p, hsa-miR-5681a, hsa-miR-3925-5p, hsa-miR-543, hsa-miR-320a-3p, hsa-miR-4271, hsa-miR-181a-5p, hsa-miR-4282, hsa-miR-1250-3p, hsa-miR-451b, hsa-miR-3150b-3p, hsa-miR-26b-5p, hsa-miR-181c-5p, hsa-miR-577, hsa-miR-16-5p, hsa-miR-6077, hsa-miR-6859-5p, hsa-miR-6864-3p,
hsa-miR-24-3p, hsa-miR-6783-5p
